# GX585

Organism: Homo sapiens
Source: Probes & Drugs

Targets (9):
- SCN2A (sodium voltage-gated channel alpha subunit 2): biochemical pActivity 6.85
- SCN1A (sodium voltage-gated channel alpha subunit 1): biochemical pActivity 6.92
- SCN3A (sodium voltage-gated channel alpha subunit 3): biochemical pActivity 6.96
- SCN5A (sodium voltage-gated channel alpha subunit 5): biochemical pActivity 6.35
- SCN4A (sodium voltage-gated channel alpha subunit 4): biochemical pActivity 7.33
- SCN10A (sodium voltage-gated channel alpha subunit 10): biochemical pActivity 4.66
- SCN7A (sodium voltage-gated channel alpha subunit 7): biochemical pActivity 7.66
- SCN9A (sodium voltage-gated channel alpha subunit 9): biochemical pActivity 7.82
- SCN8A (sodium voltage-gated channel alpha subunit 8): biochemical pActivity 6.21
